# secretion by cell

Organism: Rattus norvegicus
Source: Gene Ontology annotations
Aspect: biological process
Further genes annotated only to more specific terms: 398
Evidence codes: IEA electronic annotation; ISO sequence orthology; ISS sequence or structural similarity

The controlled release of a substance by a cell.

Genes annotated directly (6):
- Abca12 (ATP binding cassette subfamily A member 12): involved in, IEA; ISO
- Cklf (chemokine-like factor): involved in, IEA; ISO
- Furin (furin (paired basic amino acid cleaving enzyme)): involved in, ISO
- Pcsk6 (proprotein convertase subtilisin/kexin type 6): involved in, ISO
- Stx1a (syntaxin 1A): involved in, IEA; ISO
- Tyro3 (TYRO3 protein tyrosine kinase): acts upstream of or within, ISO | involved in, ISS

Genes annotated directly: acts upstream of or within, ISO (4):
- Aqp1 (aquaporin 1)
- Serpine2 (serpin family E member 2)
- Mertk (MER proto-oncogene, tyrosine kinase)
- Axl (Axl receptor tyrosine kinase)

Identifier: GO:0032940
Synonyms: cellular secretion
Parent terms: is a secretion; is a export from cell
Child terms with annotated genes: exocytosis (205); protein secretion (128); L-glutamine secretion (2); glutamate secretion (16); signal release (211); catecholamine secretion (7); secretion by lung epithelial cell involved in lung growth (3); glycine secretion (1); extracellular matrix constituent secretion (6)
